# hsa-miR-181c

Organism: Homo sapiens
Source: miRecords validated targets

Validated targets (5):
- CDX2 (caudal type homeobox 2): PMID 19585654
- GATA6 (GATA binding protein 6): PMID 19585654
- KRAS (KRas proto-oncogene, GTPase): PMID 20080834
- NLK (nemo like kinase): PMID 19585654
- NOTCH4 (notch receptor 4): PMID 20080834
